GO term: platelet-derived growth factor beta-receptor activity
Species: Xenopus tropicalis
Database: Gene Ontology annotations
Description: Combining with platelet-derived growth factor isoform PDGF-BB or PDGF-AB to initiate a change in cell activity.
Identifier: GO:0005019
Synonyms: PDGF beta-receptor activity
Parent terms: is a platelet-derived growth factor receptor activity
Aspect: molecular function
Evidence codes: IBA biological aspect of ancestor

Genes annotated directly (1):
- pdgfrb (platelet-derived growth factor receptor, beta polypeptide): enables, IBA
